# Schindler disease type 1

Organism: Caenorhabditis elegans
Source: Alliance of Genome Resources disease annotations
Evidence codes: IEA electronic annotation

A Schindler disease characterized by infantile onset of neuroaxonal dystrophy that has material basis in homozygous or compound heterozygous mutation in the NAGA gene on chromosome 22q13.2.

Associated genes (1):
- gana-1 (Alpha-galactosidase): implicated via orthology, IEA based on NAGA (Hsa)

Identifier: DOID:0112318
Synonyms: Alpha-Galactosidase B Deficiency; Alpha-Galnac Deficiency, Schindler Type; Alpha-N-acetylgalactosaminidase deficiency, type 1; Alpha-N-Acetylgalactosaminidase Deficiency, Type I; Angiokeratoma Corporis Diffusum-Glycopeptiduria; Galb Deficiency
Parent terms: is a Schindler disease; is a neuroaxonal dystrophy
